Regulon: MYB52 binding targets
Species: Arabidopsis thaliana
Database: Plant Cistrome DAP-seq (O'Malley et al. 2016)
Family: MYB
Product: myb domain protein 52
GEO sample: GSM1925453
Assay: DAP-seq on native, methylated leaf genomic DNA
Peaks: 136
Target rule: peak summit from 1,000 bp upstream to 200 bp downstream of the gene start

Genes with a peak near their start (38):
AT1G26490, AT2G07687, AT1G26500, AT2G38365, KCS18, AT5G19060, AT2G05920, AT2G44530, AT4G05430, AT5G41860, SCAR4, RHD3, AT2G08986, AT2G24460, PLIM2a, AT3G13880, CYP81K2, AT3G18530, AT2G24320, AT1G22960, AT2G01023, RTFL15, AT5G41580, AT3G45670, AT2G19220,
AT1G78930, AT5G19270, GRF12, AT5G41850, AT5G24610, KAPP, EDL2, AT1G32730, AT3G45220, AT4G16765, POP1, MAP1B, AT5G47229
